PMC10944040__F1
Homo sapiens, Harmonizome dataset PFOCR Pathway Figure Associations 2024

Molecular mechanisms of IL‐1 release (Pathway Figure Optical Character Recognition, )

Study: PMC10944040
Link: https://pfocr.wikipathways.org/figures/PMC10944040__F1.html
Set type: pathway
Association: protein-pathway associations extracted from figures in published literature
Measurement: association by literature curation

Genes (8):
IL1R1, TAB2, NLRP3, TRAF6, TAB3, GSDMD, MYD88, IL1B
